Disease: Increased Cellularity Present
Species: Homo sapiens
Database: DisGeNET, all sources
UMLS: C1512694
Class: Neoplastic Process

Score below 0.1, mostly text-mined (21):
CCND1, BCL2, BNIP3, EWSR1, G6PC1, SLC37A4, NR4A1, JAK2, MKI67, PPARD, CCL2, TCF12, TP53, VEGFA, CXCR4, TAF15, LGI1, ALDH1L1, EGLN1, MIB1, COPD
